EHF (ETS homologous factor)
Homo sapiens, TransmiR v3, ChIP-seq

Level 1: binding at a predicted promoter (36):
- hsa-mir-9898
- hsa-mir-626
- hsa-mir-1302-10
- hsa-mir-8059
- hsa-mir-7150
- hsa-mir-3921
- hsa-mir-7-3
- hsa-mir-6856
- hsa-mir-12136
- hsa-mir-550a-2
- hsa-mir-3191
- hsa-mir-584
- hsa-mir-568
- hsa-mir-4632
- hsa-mir-4716
- hsa-mir-4672
- hsa-mir-5692c-2
- hsa-mir-5188
- hsa-mir-10525
- hsa-mir-630
- hsa-mir-6762
- hsa-mir-4748
- hsa-mir-548t
- hsa-mir-6740
- hsa-mir-7846
- hsa-mir-601
- hsa-mir-638
- hsa-mir-550a-3
- hsa-mir-548s
- hsa-mir-6877
- hsa-mir-3605
- hsa-mir-6793
- hsa-mir-378a
- hsa-mir-6842
- hsa-mir-3614
- hsa-mir-3159

Level 2: binding at a promoter supported by high-throughput data (30):
hsa-mir-186 hsa-mir-21 hsa-mir-2277 hsa-mir-2909 hsa-mir-3134 hsa-mir-3136 hsa-mir-3140 hsa-mir-3157 hsa-mir-3607 hsa-mir-4295 hsa-mir-4315-1 hsa-mir-4315-2 hsa-mir-4453 hsa-mir-4485 hsa-mir-4512 hsa-mir-4663 hsa-mir-4796 hsa-mir-548o-2 hsa-mir-580 hsa-mir-582 hsa-mir-611 hsa-mir-643 hsa-mir-6797 hsa-mir-6801 hsa-mir-6812
hsa-mir-6834 hsa-mir-6851 hsa-mir-6859-3 hsa-mir-6873 hsa-mir-6878
